autosomal dominant nonsyndromic deafness 5
Mus musculus, Alliance of Genome Resources disease annotations

An autosomal dominant nonsyndromic deafness that is characterized by postlingual onset in the first decade of life and high frequency progressive hearing loss, and has material basis in heterozygous mutation in the gasdermin E (GSDME) gene on chromosome 7p15.

Identifier: DOID:0110575
Synonyms: autosomal dominant deafness 5; AUTOSOMAL DOMINANT NONSYNDROMIC HEARING LOSS 5; DFNA5; GSDME-RELATED CONDITION
Parent terms: is a autosomal dominant nonsyndromic deafness
Evidence codes: IEA electronic annotation

Associated genes (1):
- Gsdme (gasdermin E): implicated via orthology, IEA based on GSDME (Hsa)
